Organism: Homo sapiens
Source: Human Phenotype Ontology gene annotations

Genes with this phenotype in their diseases (1):
- CDH23 (cadherin related 23): TSH-secreting pituitary adenoma (ORPHA:91347, frequent)

Phenotype: Thyroid crisis
Identifier: HP:0011782
Parent terms: is a Hyperthyroidism
